Disease: Animal Mammary Neoplasms
Species: Homo sapiens
Database: DisGeNET, curated associations
UMLS: C0024667
Class: Neoplastic Process

Associated genes (142):
- ACTB (actin beta): score 0.30; CTD; 1 papers
- ACTG1 (actin gamma 1): score 0.30; CTD; 1 papers
- ACTN4 (actinin alpha 4): score 0.30; CTD; 1 papers
- ADCY5 (adenylate cyclase 5): score 0.30; CTD; 1 papers
- ALCAM (activated leukocyte cell adhesion molecule): score 0.30; CTD; 1 papers
- ANXA1 (annexin A1): score 0.30; CTD; 3 papers
- ANXA2 (annexin A2): score 0.30; CTD; 1 papers
- ANXA4 (annexin A4): score 0.30; CTD; 1 papers
- APC (APC regulator of Wnt signaling pathway): score 0.30; CTD; 1 papers
- AQP1 (aquaporin 1 (Colton blood group)): score 0.30; CTD; 1 papers
- CCND1 (cyclin D1): score 0.30; CTD; 4 papers
- BRCA1 (BRCA1 DNA repair associated): score 0.30; CTD; 1 papers
- CAPZB (capping actin protein of muscle Z-line subunit beta): score 0.30; CTD; 1 papers
- CCNH (cyclin H): score 0.30; CTD; 1 papers
- SCARB1 (scavenger receptor class B member 1): score 0.30; CTD; 1 papers
- CDC42 (cell division cycle 42): score 0.30; CTD; 1 papers
- CDH1 (cadherin 1): score 0.30; CTD; 1 papers
- CDK4 (cyclin dependent kinase 4): score 0.30; CTD; 2 papers
- CDS1 (CDP-diacylglycerol synthase 1): score 0.30; CTD; 1 papers
- CNN3 (calponin 3): score 0.30; CTD; 1 papers
- COL5A1 (collagen type V alpha 1 chain): score 0.30; CTD; 1 papers
- COMT (catechol-O-methyltransferase): score 0.30; CTD; 1 papers
- CSN2 (casein beta): score 0.30; CTD; 2 papers
- CSN3 (casein kappa): score 0.30; CTD; 1 papers
- SLC25A10 (solute carrier family 25 member 10): score 0.30; CTD; 1 papers
- DBI (diazepam binding inhibitor, acyl-CoA binding protein): score 0.30; CTD; 1 papers
- DES (desmin): score 0.30; CTD; 1 papers
- DUSP6 (dual specificity phosphatase 6): score 0.30; CTD; 1 papers
- S1PR1 (sphingosine-1-phosphate receptor 1): score 0.30; CTD; 1 papers
- EEF1A1 (eukaryotic translation elongation factor 1 alpha 1): score 0.30; CTD; 1 papers
- EGFR (epidermal growth factor receptor): score 0.30; CTD; 1 papers
- EIF5A (eukaryotic translation initiation factor 5A): score 0.30; CTD; 1 papers
- ENO1 (enolase 1): score 0.30; CTD; 1 papers
- EPHX1 (epoxide hydrolase 1): score 0.30; CTD; 1 papers
- ERBB2 (erb-b2 receptor tyrosine kinase 2): score 0.30; CTD; 1 papers
- ESR1 (estrogen receptor 1): score 0.30; CTD; 2 papers
- ESR2 (estrogen receptor 2): score 0.30; CTD; 1 papers
- FABP4 (fatty acid binding protein 4): score 0.30; CTD; 1 papers
- ACSL1 (acyl-CoA synthetase long chain family member 1): score 0.30; CTD; 1 papers
- EFEMP1 (EGF-like fibulin extracellular matrix protein 1): score 0.30; CTD; 1 papers
- FN1 (fibronectin 1): score 0.30; CTD; 1 papers
- GATA3 (GATA binding protein 3): score 0.30; CTD; 1 papers
- GATM (glycine amidinotransferase): score 0.30; CTD; 1 papers
- GGT1 (gamma-glutamyltransferase 1): score 0.30; CTD; 1 papers
- GNAI2 (G protein subunit alpha i2): score 0.30; CTD; 1 papers
- GSS (glutathione synthetase): score 0.30; CTD; 1 papers
- HBA1 (hemoglobin subunit alpha 1): score 0.30; CTD; 1 papers
- HNRNPA1 (heterogeneous nuclear ribonucleoprotein A1): score 0.30; CTD; 1 papers
- HRAS (HRas proto-oncogene, GTPase): score 0.30; CTD; 1 papers
- ID3 (inhibitor of DNA binding 3): score 0.30; CTD; 1 papers
- ID4 (inhibitor of DNA binding 4): score 0.30; CTD; 1 papers
- IL6ST (interleukin 6 cytokine family signal transducer): score 0.30; CTD; 1 papers
- INSIG1 (insulin induced gene 1): score 0.30; CTD; 1 papers
- KNG1 (kininogen 1): score 0.30; CTD; 1 papers
- KRT5 (keratin 5): score 0.30; CTD; 1 papers
- STMN1 (stathmin 1): score 0.30; CTD; 1 papers
- LGALS7 (galectin 7): score 0.30; CTD; 1 papers
- LPL (lipoprotein lipase): score 0.30; CTD; 1 papers
- EPCAM (epithelial cell adhesion molecule): score 0.30; CTD; 1 papers
- MDH2 (malate dehydrogenase 2): score 0.30; CTD; 1 papers
- KITLG (KIT ligand): score 0.30; CTD; 1 papers
- MGP (matrix Gla protein): score 0.30; CTD; 2 papers
- MIF (macrophage migration inhibitory factor): score 0.30; CTD; 1 papers
- MT-CO1 (mitochondrially encoded cytochrome c oxidase I): score 0.30; CTD; 1 papers
- NDN (necdin, MAGE family member): score 0.30; CTD; 1 papers
- PEBP1 (phosphatidylethanolamine binding protein 1): score 0.30; CTD; 1 papers
- FURIN (furin, paired basic amino acid cleaving enzyme): score 0.30; CTD; 2 papers
- PDGFA (platelet derived growth factor subunit A): score 0.30; CTD; 2 papers
- PGAM1 (phosphoglycerate mutase 1): score 0.30; CTD; 1 papers
- PGR (progesterone receptor): score 0.30; CTD; 1 papers
- PHB1 (prohibitin 1): score 0.30; CTD; 1 papers
- PIK3R1 (phosphoinositide-3-kinase regulatory subunit 1): score 0.30; CTD; 1 papers
- PKM (pyruvate kinase M1/2): score 0.30; CTD; 1 papers
- PPARA (peroxisome proliferator activated receptor alpha): score 0.30; CTD; 1 papers
- PRL (prolactin): score 0.30; CTD; 2 papers
- PRLR (prolactin receptor): score 0.30; CTD; 2 papers
- PSMA4 (proteasome 20S subunit alpha 4): score 0.30; CTD; 1 papers
- PSME1 (proteasome activator subunit 1): score 0.30; CTD; 1 papers
- PTBP1 (polypyrimidine tract binding protein 1): score 0.30; CTD; 1 papers
- PTGER1 (prostaglandin E receptor 1): score 0.30; CTD; 1 papers
- PTN (pleiotrophin): score 0.30; CTD; 1 papers
- RAN (RAN, member RAS oncogene family): score 0.30; CTD; 2 papers
- RASA1 (RAS p21 protein activator 1): score 0.30; CTD; 1 papers
- RASGRF2 (Ras protein specific guanine nucleotide releasing factor 2): score 0.30; CTD; 1 papers
- RB1 (RB transcriptional corepressor 1): score 0.30; CTD; 1 papers
- RBP1 (retinol binding protein 1): score 0.30; CTD; 1 papers
- RBP4 (retinol binding protein 4): score 0.30; CTD; 1 papers
- RCN1 (reticulocalbin 1): score 0.30; CTD; 1 papers
- RPL3 (ribosomal protein L3): score 0.30; CTD; 1 papers
- RPL6 (ribosomal protein L6): score 0.30; CTD; 1 papers
- RPS14 (ribosomal protein S14): score 0.30; CTD; 1 papers
- S100A6 (S100 calcium binding protein A6): score 0.30; CTD; 1 papers
- S100A8 (S100 calcium binding protein A8): score 0.30; CTD; 1 papers
- SCD (stearoyl-CoA desaturase): score 0.30; CTD; 2 papers
- SELENOP (selenoprotein P): score 0.30; CTD; 2 papers
- SRSF2 (serine and arginine rich splicing factor 2): score 0.30; CTD; 1 papers
- SGK1 (serum/glucocorticoid regulated kinase 1): score 0.30; CTD; 1 papers
- SLC12A2 (solute carrier family 12 member 2): score 0.30; CTD; 1 papers
- SNCG (synuclein gamma): score 0.30; CTD; 1 papers
- SNRPD3 (small nuclear ribonucleoprotein D3 polypeptide): score 0.30; CTD; 1 papers
- SOX9 (SRY-box transcription factor 9): score 0.30; CTD; 1 papers
- STAT3 (signal transducer and activator of transcription 3): score 0.30; CTD; 1 papers
- STAT5A (signal transducer and activator of transcription 5A): score 0.30; CTD; 5 papers
- PRDX2 (peroxiredoxin 2): score 0.30; CTD; 1 papers
- TF (transferrin): score 0.30; CTD; 2 papers
- TGFA (transforming growth factor alpha): score 0.30; CTD; 1 papers
- THRSP (thyroid hormone responsive): score 0.30; CTD; 1 papers
- TKT (transketolase): score 0.30; CTD; 1 papers
- TLE4 (TLE family member 4, transcriptional corepressor): score 0.30; CTD; 1 papers
- TPM3 (tropomyosin 3): score 0.30; CTD; 2 papers
- TRPS1 (transcriptional repressor GATA binding 1): score 0.30; CTD; 1 papers
- UBE2I (ubiquitin conjugating enzyme E2 I): score 0.30; CTD; 1 papers
- UCP2 (uncoupling protein 2): score 0.30; CTD; 1 papers
- EZR (ezrin): score 0.30; CTD; 1 papers
- XDH (xanthine dehydrogenase): score 0.30; CTD; 1 papers
- YWHAZ (tyrosine 3-monooxygenase/tryptophan 5-monooxygenase activation protein zeta): score 0.30; CTD; 1 papers
- CASK (calcium/calmodulin dependent serine protein kinase): score 0.30; CTD; 1 papers
- VAMP8 (vesicle associated membrane protein 8): score 0.30; CTD; 1 papers
- LIN7A (lin-7 cell polarity scaffold A): score 0.30; CTD; 1 papers
- TSC22D1 (TSC22 domain family member 1): score 0.30; CTD; 1 papers
- MPZL1 (myelin protein zero like 1): score 0.30; CTD; 1 papers
- TP53I3 (tumor protein p53 inducible protein 3): score 0.30; CTD; 1 papers
- GDA (guanine deaminase): score 0.30; CTD; 1 papers
- MRC2 (mannose receptor C-type 2): score 0.30; CTD; 1 papers
- BASP1 (brain abundant membrane attached signal protein 1): score 0.30; CTD; 1 papers
- SPINT2 (serine peptidase inhibitor, Kunitz type 2): score 0.30; CTD; 1 papers
- PLK2 (polo like kinase 2): score 0.30; CTD; 1 papers
- CORO1A (coronin 1A): score 0.30; CTD; 1 papers
- RASSF1 (Ras association domain family member 1): score 0.30; CTD; 1 papers
- PADI4 (peptidyl arginine deiminase 4): score 0.30; CTD; 1 papers
- NSMF (NMDA receptor synaptonuclear signaling and neuronal migration factor): score 0.30; CTD; 1 papers
- G0S2 (G0/G1 switch 2): score 0.30; CTD; 1 papers
- LSR (lipolysis stimulated lipoprotein receptor): score 0.30; CTD; 2 papers
- KRT71 (keratin 71): score 0.30; CTD; 1 papers
- TMEM37 (transmembrane protein 37): score 0.30; CTD; 1 papers
- TUBB2B (tubulin beta 2B class IIb): score 0.30; CTD; 1 papers
- MIR100 (microRNA 100): score 0.30; CTD; 1 papers
- MIR10A (microRNA 10a): score 0.30; CTD; 1 papers
- MIR10B (microRNA 10b): score 0.30; CTD; 1 papers
- MIR145 (microRNA 145): score 0.30; CTD; 1 papers
- MIR205 (microRNA 205): score 0.30; CTD; 1 papers
- GLYCAM1 (glycosylation dependent cell adhesion molecule 1 (pseudogene)): score 0.30; CTD; 1 papers
